Organism: Rattus norvegicus
Source: Rat Genome Database disease ontology annotations
Further genes annotated only to more specific terms: 4089
Evidence codes: ISO sequence orthology

Genes annotated directly (3):
- Tp53 (tumor protein p53): ISO from CTD PMID:10850423
- Hnf1b (HNF1 homeobox B): ISO from CTD PMID:39887605
- Cd274 (CD274 molecule): ISO from CTD PMID:28736328

Disease: Thymus Neoplasms
Tumors or cancer of the THYMUS GLAND.
Identifier: DOID:9005161
Synonyms: neoplasm of thymus; thymic neoplasm; thymic neoplasms; thymic tumor; thymic tumors; Thymus Neoplasm
Parent terms: is a thymus gland disease; is a Thoracic Neoplasms
Child terms with annotated genes: thymus cancer (4089); Thymic Epithelial Tumor (1)
